MP_ABNORMAL_PROSTATE_GLAND_ANTERIOR_LOBE_MORPHOLOGY
Mus musculus, MSigDB 2026.2.Mm, Mammalian Phenotype Ontology

any structural anomaly of the rodent prostate lobe that appears as a thin tubular structure, attached to the lesser curvature of the paired seminal vesicles

Exact source: MP:0001163

Members (16):
Cyp19a1, Fkbp4, Akap12, Ar, Lhcgr, Srd5a2, Bmp4, Nkx3-1, Hoxa13, Pten, Elac2, Foxp3, Hoxa10, Cyp11a1, Tgfb2, Ahr
